Organism: Homo sapiens
Source: Gene Ontology annotations
Aspect: biological process
Evidence codes: IEA electronic annotation

Genes annotated directly: involved in, IEA (7):
- ALPL (alkaline phosphatase, biomineralization associated)
- ABCC6 (ATP binding cassette subfamily C member 6)
- PHEX (phosphate regulating endopeptidase X-linked)
- HNRNPD (heterogeneous nuclear ribonucleoprotein D)
- EDNRB (endothelin receptor type B)
- FGF23 (fibroblast growth factor 23)
- ANKH (ANKH inorganic pyrophosphate transport regulator)

GO term: response to sodium phosphate
Any process that results in a change in state or activity of a cell or an organism (in terms of movement, secretion, enzyme production, gene expression, etc.) as a result of a sodium phosphate stimulus.
Identifier: GO:1904383
Parent terms: is a response to salt
